# miRNA-mediated gene silencing by mRNA destabilization

Organism: Mus musculus
Source: Gene Ontology annotations
Aspect: biological process
Evidence codes: IDA direct assay; IEA electronic annotation; ISO sequence orthology; ISS sequence or structural similarity

An RNA interference pathway in which microRNAs (miRNAs) direct the cleavage of target mRNAs. Once incorporated into a RNA-induced silencing complex (RISC), a miRNA base pairing with near-perfect complementarity to the target mRNA will typically direct targeted endonucleolytic cleavage of the mRNA. Many plant miRNAs downregulate gene expression through this mechanism.

Genes annotated directly (12):
- Ago2 (argonaute RISC catalytic subunit 2): involved in, IDA PMID:16357216; ISS; IEA; ISO
- Ago3 (argonaute RISC catalytic subunit 3): involved in, IEA
- Cnot6 (CCR4-NOT transcription complex, subunit 6): involved in, ISS; IEA; ISO
- Cnot7 (CCR4-NOT transcription complex, subunit 7): involved in, ISS; IEA; ISO
- Cnot8 (CCR4-NOT transcription complex, subunit 8): involved in, ISS; IEA; ISO
- Cul4a (cullin 4A): acts upstream of or within, ISO
- Dcaf12 (DDB1 and CUL4 associated factor 12): acts upstream of or within, ISO
- Mir196a-1 (microRNA 196a-1): acts upstream of or within, IDA PMID:15105502; IDA (occurs in embryo; has input Hoxb8) PMID:15361871
- Mir196a-2 (microRNA 196a-2): acts upstream of or within, IDA PMID:15105502; IDA (occurs in embryo; has input Hoxb8) PMID:15361871
- Mir196b (microRNA 196b): acts upstream of or within, IDA PMID:15105502
- Mov10 (Mov10 RISC complex RNA helicase): involved in, ISS; ISO
- Rbx1 (ring-box 1): acts upstream of or within, ISO

Identifier: GO:0035279
Synonyms: gene silencing by miRNA, mRNA cleavage; miRNA-mediated gene silencing, mRNA cleavage; mRNA cleavage involved in gene silencing by microRNA; mRNA cleavage involved in gene silencing by miRNA; mRNA destabilization-mediated gene silencing by miRNA
Parent terms: is a miRNA-mediated post-transcriptional gene silencing; is a mRNA destabilization
